Organism: Drosophila melanogaster
Source: Alliance of Genome Resources curated wild-type expression (part 1 of 2)

Genes expressed here (416):
- Aatf: (embryonic stage 12, RNA in situ); (embryonic stage 11, RNA in situ)
- ab: (embryonic stage 12, RNA in situ); (embryonic stage 11, RNA in situ)
- Abd-B: (embryonic stage 11, RNA in situ); (embryonic stage 12, RNA in situ)
- Acer: (embryonic stage 11, RNA in situ); (embryonic stage 12, RNA in situ)
- Act57B: (embryonic stage 13, in situ reporter) PMID:11744367; (embryonic stage 12, in situ reporter) PMID:11744367; 6 more
- Act87E: (embryonic stage 11, RNA in situ); (embryonic stage 12, RNA in situ)
- Actn (alpha actinin): (embryonic stage 11, RNA in situ); (embryonic stage 12, RNA in situ)
- Adgf-A: (embryonic stage 11, RNA in situ); (embryonic stage 12, RNA in situ)
- AdipoR: (embryonic stage 11, RNA in situ); (embryonic stage 12, RNA in situ)
- Afg3l2: (embryonic stage 11, RNA in situ); (embryonic stage 12, RNA in situ)
- Ahcy: (embryonic stage 11, RNA in situ); (embryonic stage 12, RNA in situ)
- Ak2: (embryonic stage 12, RNA in situ); (embryonic stage 11, RNA in situ)
- Akt: (embryonic stage 12, RNA in situ); (embryonic stage 11, RNA in situ)
- alphaTub67C: (embryonic stage 11, RNA in situ); (embryonic stage 12, RNA in situ)
- Arf6: (embryonic stage 11, RNA in situ); (embryonic stage 12, RNA in situ)
- Argk1 (Arginine kinase 1): (embryonic stage 11, RNA in situ); (embryonic stage 12, RNA in situ)
- ArgRS: (embryonic stage 12, RNA in situ); (embryonic stage 11, RNA in situ)
- Arpc1: (embryonic stage 12, RNA in situ); (embryonic stage 11, RNA in situ)
- Atet: (embryonic stage 11, RNA in situ); (embryonic stage 12, RNA in situ)
- atl: (embryonic stage 11, RNA in situ); (embryonic stage 12, RNA in situ)
- ATPsynD (ATP synthase, subunit D): (embryonic stage 12, RNA in situ); (embryonic stage 11, RNA in situ)
- ATPsynG: (embryonic stage 11, RNA in situ); (embryonic stage 12, RNA in situ)
- ATPsynO: (embryonic stage 11, RNA in situ); (embryonic stage 12, RNA in situ)
- Atxn7: (embryonic stage 11, RNA in situ); (embryonic stage 12, RNA in situ)
- awd: (embryonic stage 12, RNA in situ); (embryonic stage 11, RNA in situ)
- bab2: (embryonic stage 11, RNA in situ); (embryonic stage 12, RNA in situ)
- bap: (embryonic stage 11, RNA in situ); (embryonic stage 12, RNA in situ)
- Bdp1: (embryonic stage 11, RNA in situ); (embryonic stage 12, RNA in situ)
- beat-IIa: (embryonic stage 11, RNA in situ); (embryonic stage 12, RNA in situ)
- ben: (embryonic stage 11, RNA in situ); (embryonic stage 12, RNA in situ)
- beta-Spec: (embryonic stage 14, immunohistochemistry) PMID:7925008; (embryonic stage 12, immunohistochemistry) PMID:7925008; 3 more
- betaTub60D: (embryonic stage 11, RNA in situ); (embryonic stage 12, RNA in situ)
- betaTub85D: (embryonic stage 11, RNA in situ); (embryonic stage 12, RNA in situ)
- bin: (embryonic stage 12, RNA in situ); (embryonic stage 11, RNA in situ)
- blow (blown fuse): (embryonic stage 12, RNA in situ); (embryonic stage 11, RNA in situ)
- bmm: (embryonic stage 11, RNA in situ); (embryonic stage 12, RNA in situ)
- BNIP3: (embryonic stage 12, RNA in situ); (embryonic stage 11, RNA in situ)
- botv: (embryonic stage 12, RNA in situ); (embryonic stage 11, RNA in situ)
- bru3: (embryonic stage 11, RNA in situ); (embryonic stage 12, RNA in situ)
- bys: (embryonic stage 11, RNA in situ); (embryonic stage 12, RNA in situ)
- Cat: (embryonic stage 12, RNA in situ); (embryonic stage 11, RNA in situ)
- CCT1: (embryonic stage 12, RNA in situ); (embryonic stage 11, RNA in situ)
- CCT3 (Chaperonin containing TCP1 subunit 3): (embryonic stage 12, RNA in situ); (embryonic stage 11, RNA in situ)
- CCT4: (embryonic stage 11, RNA in situ); (embryonic stage 12, RNA in situ)
- CCT6: (embryonic stage 11, RNA in situ); (embryonic stage 12, RNA in situ)
- CCT8: (embryonic stage 12, RNA in situ); (embryonic stage 11, RNA in situ)
- Cdc42: (embryonic stage 12, RNA in situ); (embryonic stage 11, RNA in situ)
- Cdep: (embryonic stage 11, RNA in situ); (embryonic stage 12, RNA in situ)
- CG10053: (embryonic stage 12, RNA in situ); (embryonic stage 11, RNA in situ)
- CG10214: (embryonic stage 12, RNA in situ); (embryonic stage 11, RNA in situ)
- CG10286: (embryonic stage 12, RNA in situ); (embryonic stage 11, RNA in situ)
- CG10341: (embryonic stage 11, RNA in situ); (embryonic stage 12, RNA in situ)
- CG10428: (embryonic stage 11, RNA in situ); (embryonic stage 12, RNA in situ)
- CG10479: (embryonic stage 11, RNA in situ); (embryonic stage 12, RNA in situ)
- CG10565: (embryonic stage 12, RNA in situ); (embryonic stage 11, RNA in situ)
- CG10638: (embryonic stage 12, RNA in situ); (embryonic stage 11, RNA in situ)
- CG10702: (embryonic stage 11, RNA in situ); (embryonic stage 12, RNA in situ)
- CG11076: (embryonic stage 11, RNA in situ); (embryonic stage 12, RNA in situ)
- CG11158: (embryonic stage 12, RNA in situ); (embryonic stage 11, RNA in situ)
- CG11247: (embryonic stage 12, RNA in situ); (embryonic stage 11, RNA in situ)
- CG11267 (uncharacterized protein): (embryonic stage 11, RNA in situ); (embryonic stage 12, RNA in situ)
- CG11444 (uncharacterized protein): (embryonic stage 12, RNA in situ); (embryonic stage 11, RNA in situ)
- CG11583: (embryonic stage 12, RNA in situ); (embryonic stage 11, RNA in situ)
- CG11658: (embryonic stage 11, RNA in situ); (embryonic stage 12, RNA in situ)
- CG11755 (uncharacterized protein): (embryonic stage 12, RNA in situ); (embryonic stage 11, RNA in situ)
- CG11811: (embryonic stage 11, RNA in situ); (embryonic stage 12, RNA in situ)
- CG11857: (embryonic stage 12, RNA in situ); (embryonic stage 11, RNA in situ)
- CG12128: (embryonic stage 11, RNA in situ); (embryonic stage 12, RNA in situ)
- CG12288 (uncharacterized protein): (embryonic stage 11, RNA in situ); (embryonic stage 12, RNA in situ)
- CG12391: (embryonic stage 11, RNA in situ); (embryonic stage 12, RNA in situ)
- CG12576: (embryonic stage 12, RNA in situ); (embryonic stage 11, RNA in situ)
- CG12608: (embryonic stage 11, RNA in situ); (embryonic stage 12, RNA in situ)
- CG1273 (uncharacterized protein): (embryonic stage 11, RNA in situ); (embryonic stage 12, RNA in situ)
- CG12909 (uncharacterized protein): (embryonic stage 11, RNA in situ); (embryonic stage 12, RNA in situ)
- CG13005: (embryonic stage 11, RNA in situ); (embryonic stage 12, RNA in situ)
- CG13126: (embryonic stage 11, RNA in situ); (embryonic stage 12, RNA in situ)
- CG13185: (embryonic stage 11, RNA in situ); (embryonic stage 12, RNA in situ)
- CG1354: (embryonic stage 12, RNA in situ); (embryonic stage 11, RNA in situ)
- CG13667: (embryonic stage 12, RNA in situ); (embryonic stage 11, RNA in situ)
- CG13887: (embryonic stage 11, RNA in situ); (embryonic stage 12, RNA in situ)
- CG1416 (uncharacterized protein): (embryonic stage 12, RNA in situ); (embryonic stage 11, RNA in situ)
- CG14207: (embryonic stage 12, RNA in situ); (embryonic stage 11, RNA in situ)
- CG1463: (embryonic stage 11, RNA in situ); (embryonic stage 12, RNA in situ)
- CG14687: (embryonic stage 11, RNA in situ); (embryonic stage 12, RNA in situ); 2 more
- CG1542: (embryonic stage 12, RNA in situ); (embryonic stage 11, RNA in situ)
- CG1622: (embryonic stage 12, RNA in situ); (embryonic stage 11, RNA in situ)
- CG1671: (embryonic stage 11, RNA in situ); (embryonic stage 12, RNA in situ)
- CG16753: (embryonic stage 11, RNA in situ); (embryonic stage 12, RNA in situ)
- CG17124: (embryonic stage 11, RNA in situ); (embryonic stage 12, RNA in situ)
- CG17780 (uncharacterized protein): (embryonic stage 12, RNA in situ); (embryonic stage 11, RNA in situ)
- CG17781: (embryonic stage 11, RNA in situ); (embryonic stage 12, RNA in situ)
- CG1785: (embryonic stage 12, RNA in situ); (embryonic stage 11, RNA in situ)
- CG18273: (embryonic stage 11, RNA in situ); (embryonic stage 12, RNA in situ)
- CG1910: (embryonic stage 12, RNA in situ); (embryonic stage 11, RNA in situ)
- CG2147: (embryonic stage 12, RNA in situ); (embryonic stage 11, RNA in situ)
- CG2246: (embryonic stage 11, RNA in situ); (embryonic stage 12, RNA in situ)
- CG2656: (embryonic stage 11, RNA in situ); (embryonic stage 12, RNA in situ)
- CG2875: (embryonic stage 11, RNA in situ); (embryonic stage 12, RNA in situ)
- CG30349: (embryonic stage 11, RNA in situ); (embryonic stage 12, RNA in situ)
- CG30460: (embryonic stage 12, RNA in situ); (embryonic stage 11, RNA in situ)
- CG31038: (embryonic stage 11, RNA in situ); (embryonic stage 12, RNA in situ)
- CG31650: (embryonic stage 12, RNA in situ); (embryonic stage 11, RNA in situ)
- CG31999: (embryonic stage 11, RNA in situ); (embryonic stage 12, RNA in situ)
- CG32344: (embryonic stage 11, RNA in situ); (embryonic stage 12, RNA in situ)
- CG32813: (embryonic stage 12, RNA in situ); (embryonic stage 11, RNA in situ)
- CG33144: (embryonic stage 12, RNA in situ); (embryonic stage 11, RNA in situ)
- CG33253: (embryonic stage 12, RNA in situ); (embryonic stage 11, RNA in situ)
- CG33672: (embryonic stage 12, RNA in situ); (embryonic stage 11, RNA in situ)
- CG34149: (embryonic stage 11, RNA in situ); (embryonic stage 12, RNA in situ)
- CG3902: (embryonic stage 12, RNA in situ); (embryonic stage 11, RNA in situ)
- CG3927: (embryonic stage 12, RNA in situ); (embryonic stage 11, RNA in situ)
- CG42507: (embryonic stage 12, RNA in situ); (embryonic stage 11, RNA in situ)
- CG42724: (embryonic stage 12, RNA in situ); (embryonic stage 11, RNA in situ)
- CG4452 (uncharacterized protein): (embryonic stage 11, RNA in situ); (embryonic stage 12, RNA in situ)
- CG44838: (embryonic stage 12, RNA in situ); (embryonic stage 11, RNA in situ)
- CG4497: (embryonic stage 12, RNA in situ); (embryonic stage 11, RNA in situ)
- CG4627: (embryonic stage 11, RNA in situ); (embryonic stage 12, RNA in situ)
- CG4829 (uncharacterized protein): (embryonic stage 11, RNA in situ); (embryonic stage 12, RNA in situ)
- CG5033: (embryonic stage 11, RNA in situ); (embryonic stage 12, RNA in situ)
- CG5080: (embryonic stage 11, RNA in situ); (embryonic stage 11, RNA in situ) PMID:16740481; 2 more
- CG5114: (embryonic stage 11, RNA in situ); (embryonic stage 12, RNA in situ)
- CG5346 (uncharacterized protein): (embryonic stage 12, RNA in situ); (embryonic stage 11, RNA in situ)
- CG5535: (embryonic stage 12, RNA in situ); (embryonic stage 11, RNA in situ)
- CG5800 (uncharacterized protein): (embryonic stage 12, RNA in situ); (embryonic stage 11, RNA in situ)
- CG5886: (embryonic stage 12, RNA in situ); (embryonic stage 11, RNA in situ)
- CG6689: (embryonic stage 12, RNA in situ); (embryonic stage 11, RNA in situ)
- CG6769: (embryonic stage 12, RNA in situ); (embryonic stage 11, RNA in situ)
- CG6891: (embryonic stage 12, RNA in situ); (embryonic stage 11, RNA in situ)
- CG6937: (embryonic stage 11, RNA in situ); (embryonic stage 12, RNA in situ)
- CG6972: (embryonic stage 12, RNA in situ); (embryonic stage 11, RNA in situ)
- CG7182: (embryonic stage 11, RNA in situ); (embryonic stage 12, RNA in situ)
- CG7215 (uncharacterized protein): (embryonic stage 11, RNA in situ); (embryonic stage 12, RNA in situ)
- CG7655: (embryonic stage 12, RNA in situ); (embryonic stage 11, RNA in situ)
- CG7841: (embryonic stage 11, RNA in situ); (embryonic stage 12, RNA in situ)
- CG8010: (embryonic stage 11, RNA in situ); (embryonic stage 12, RNA in situ)
- CG8067: (embryonic stage 12, RNA in situ); (embryonic stage 11, RNA in situ)
- CG8289: (embryonic stage 11, RNA in situ); (embryonic stage 12, RNA in situ)
- CG8353: (embryonic stage 11, RNA in situ); (embryonic stage 12, RNA in situ)
- CG8366: (embryonic stage 11, RNA in situ); (embryonic stage 12, RNA in situ)
- CG8531 (uncharacterized protein): (embryonic stage 12, RNA in situ); (embryonic stage 11, RNA in situ)
- CG8611: (embryonic stage 12, RNA in situ); (embryonic stage 11, RNA in situ)
- CG8635 (uncharacterized protein): (embryonic stage 11, RNA in situ); (embryonic stage 12, RNA in situ)
- CG9123: (embryonic stage 12, RNA in situ); (embryonic stage 11, RNA in situ)
- CG9300: (embryonic stage 11, RNA in situ); (embryonic stage 12, RNA in situ)
- CG9416: (embryonic stage 10, in situ reporter) PMID:16740481; (embryonic stage 12, RNA in situ); 2 more
- CG9588: (embryonic stage 11, RNA in situ); (embryonic stage 12, RNA in situ)
- CG9630: (embryonic stage 11, RNA in situ); (embryonic stage 12, RNA in situ)
- CG9641 (uncharacterized protein): (embryonic stage 12, RNA in situ); (embryonic stage 11, RNA in situ)
- CG9663: (embryonic stage 11, RNA in situ); (embryonic stage 12, RNA in situ)
- CG9743: (embryonic stage 12, RNA in situ); (embryonic stage 11, RNA in situ)
- CG9795: (embryonic stage 11, RNA in situ); (embryonic stage 12, RNA in situ)
- CHES-1-like: (embryonic stage 11, RNA in situ); (embryonic stage 12, RNA in situ)
- chk: (embryonic stage 12, RNA in situ); (embryonic stage 11, RNA in situ)
- chn: (embryonic stage 11, RNA in situ); (embryonic stage 12, RNA in situ)
- Chrac-16: (embryonic stage 11, RNA in situ); (embryonic stage 12, RNA in situ)
- cib: (embryonic stage 12, RNA in situ); (embryonic stage 11, RNA in situ)
- clu: (embryonic stage 11, RNA in situ); (embryonic stage 12, RNA in situ)
- coro: (embryonic stage 12, RNA in situ); (embryonic stage 11, RNA in situ)
- Cortactin: (embryonic stage 12, RNA in situ); (embryonic stage 11, RNA in situ)
- Cph: (embryonic stage 12, RNA in situ); (embryonic stage 11, RNA in situ)
- Csl4: (embryonic stage 11, RNA in situ); (embryonic stage 12, RNA in situ)
- Ctps: (embryonic stage 11, RNA in situ); (embryonic stage 12, RNA in situ)
- CycA: (embryonic stage 11, RNA in situ); (embryonic stage 12, RNA in situ)
- Debcl: (embryonic stage 11, RNA in situ); (embryonic stage 12, RNA in situ)
- Dgk: (embryonic stage 12, RNA in situ); (embryonic stage 11, RNA in situ)
- Dld: (embryonic stage 12, RNA in situ); (embryonic stage 11, RNA in situ)
- dlp: (embryonic stage 12, RNA in situ); (embryonic stage 11, RNA in situ)
- Doc2: (embryonic stage 11, RNA in situ); (embryonic stage 12, RNA in situ)
- Dph1: (embryonic stage 12, RNA in situ); (embryonic stage 11, RNA in situ)
- drongo: (embryonic stage 11, RNA in situ); (embryonic stage 12, RNA in situ)
- Dyrk2: (embryonic stage 11, RNA in situ); (embryonic stage 12, RNA in situ)
- E(spl)mbeta-HLH: (embryonic stage 11, RNA in situ); (embryonic stage 12, RNA in situ)
- e(y)3: (embryonic stage 11, RNA in situ); (embryonic stage 12, RNA in situ)
- E2f2: (embryonic stage 12, RNA in situ); (embryonic stage 11, RNA in situ)
- ebd1: (embryonic stage 12, RNA in situ); (embryonic stage 11, RNA in situ)
- eca: (embryonic stage 11, RNA in situ); (embryonic stage 12, RNA in situ)
- eEF1delta: (embryonic stage 11, RNA in situ); (embryonic stage 12, RNA in situ)
- Egfr: (embryonic stage 12, RNA in situ); (embryonic stage 11, RNA in situ)
- egl: (embryonic stage 11, RNA in situ); (embryonic stage 12, RNA in situ)
- eIF3g1: (embryonic stage 12, RNA in situ); (embryonic stage 11, RNA in situ)
- eIF3j: (embryonic stage 12, RNA in situ); (embryonic stage 11, RNA in situ)
- Elp3: (embryonic stage 12, RNA in situ); (embryonic stage 11, RNA in situ)
- emei: (embryonic stage 12, RNA in situ); (embryonic stage 11, RNA in situ)
- ewg: (embryonic stage 11, RNA in situ); (embryonic stage 12, RNA in situ)
- Fas3 (Fasciclin 3): (embryonic stage 11, RNA in situ); (embryonic stage 12, RNA in situ)
- fbp (fructose-1,6-bisphosphatase): (embryonic stage 12, RNA in situ); (embryonic stage 11, RNA in situ)
- Fib (Fibrillarin): (embryonic stage 12, RNA in situ); (embryonic stage 11, RNA in situ)
- Fkbp39: (embryonic stage 11, RNA in situ); (embryonic stage 12, RNA in situ)
- flr: (embryonic stage 12, RNA in situ); (embryonic stage 11, RNA in situ)
- for: (embryonic stage 12, RNA in situ); (embryonic stage 11, RNA in situ)
- FoxL1 (Forkhead box L1): (embryonic stage 11, RNA in situ); (embryonic stage 12, RNA in situ)
- fz2: (embryonic stage 11, RNA in situ); (embryonic stage 12, RNA in situ)
- Galphao: (embryonic stage 12, RNA in situ); (embryonic stage 12, RNA in situ) PMID:10352022; 2 more
- Galphas: (embryonic stage 11, RNA in situ); (embryonic stage 12, RNA in situ)
- Gapdh1: (embryonic stage 12, RNA in situ); (embryonic stage 11, RNA in situ)
- Gar1: (embryonic stage 11, RNA in situ); (embryonic stage 12, RNA in situ)
- Gart: (embryonic stage 12, RNA in situ); (embryonic stage 11, RNA in situ)
- Gcna: (embryonic stage 11, RNA in situ); (embryonic stage 12, RNA in situ)
- Gdh (Glutamate dehydrogenase): (embryonic stage 11, RNA in situ); (embryonic stage 12, RNA in situ)
- Git: (embryonic stage 12, RNA in situ); (embryonic stage 11, RNA in situ)
- GluRIIC: (embryonic stage 11, RNA in situ); (embryonic stage 12, RNA in situ)
- Glys: (embryonic stage 12, RNA in situ); (embryonic stage 11, RNA in situ)
- gol: (embryonic stage 12, RNA in situ); (embryonic stage 11, RNA in situ)
- Grip: (embryonic stage 11, RNA in situ); (embryonic stage 12, RNA in situ)
- Gs1: (embryonic stage 11, RNA in situ); (embryonic stage 12, RNA in situ)
- gukh: (embryonic stage 11, RNA in situ); (embryonic stage 12, RNA in situ)
- Gyg: (embryonic stage 12, RNA in situ); (embryonic stage 11, RNA in situ)
- H2.0: (embryonic stage 12, RNA in situ); (embryonic stage 11, RNA in situ)
- hfw: (embryonic stage 11, RNA in situ); (embryonic stage 12, RNA in situ)
- Him: (embryonic stage 11, RNA in situ); (embryonic stage 12, RNA in situ)
- Hip14: (embryonic stage 11, RNA in situ); (embryonic stage 12, RNA in situ)
- HLH54F: (embryonic stage 11, RNA in situ) PMID:22609944; (embryonic stage 13, RNA in situ) PMID:22609944; 4 more
- how: (embryonic stage 12, RNA in situ); (embryonic stage 11, RNA in situ)
- Hsc70-5: (embryonic stage 11, RNA in situ); (embryonic stage 12, RNA in situ)
- htl: (embryonic stage 11, RNA in situ); (embryonic stage 12, RNA in situ)
- Idgf6: (embryonic stage 11, RNA in situ); (embryonic stage 12, RNA in situ)
- Idh3a: (embryonic stage 11, RNA in situ); (embryonic stage 12, RNA in situ)

Structure: trunk visceral muscle primordium
Primordium that is derived from the trunk mesoderm and produces larval visceral musculature (Campos-Ortega and Hartenstein, 1997). This produces all of the visceral muscle except for that of the esophagus (Campos-Ortega and Hartenstein, 1997; de Velasco et al., 2006).
Identifier: FBbt:00005519
Parent terms: is a primordium; is a visceral trunk mesoderm derivative
Child terms with annotated genes: longitudinal trunk visceral muscle primordium (127); circular trunk visceral muscle primordium (22)
